DNAJC17 (Homo sapiens): relations recorded in curated interaction databases

DNAJC17 interacts with AACS (BioGRID) [PMID 35831314]; AAR2 (BioGRID) [PMID 33957083]; AHSA1 (BioGRID) [PMID 35271311]; ANKRD11 (BioGRID) [PMID 33957083]; ANPEP (BioGRID) [PMID 35831314]; AQR (BioGRID) [PMID 33961781]; ARMC1 (BioGRID) [PMID 35831314]; ATPAF1 (BioGRID) [PMID 35831314]; BCAS2 (BioGRID) [PMID 33957083]; BMS1 (BioGRID) [PMID 33957083]; BRD2 (BioGRID) [PMID 33957083]; BRD4 (BioGRID) [PMID 32416067]; C1orf52 (BioGRID) [PMID 33957083]; CBX5 (BioGRID) [PMID 33957083]; CCDC12 (BioGRID) [PMID 33961781]; CDC40 (BioGRID) [PMID 33961781]; CDC5L (BioGRID) [PMID 33957083, 33961781, 35271311]; CENPC (BioGRID) [PMID 33957083]; CLIC4 (BioGRID) [PMID 35831314]; CRNKL1 (BioGRID) [PMID 33961781, 35271311]; CTR9 (BioGRID) [PMID 33957083]; CWC15 (BioGRID) [PMID 33957083, 33961781]; CWF19L1 (BioGRID) [PMID 33961781, 35271311]; CWF19L2 (BioGRID) [PMID 33961781]; CYRIB (BioGRID) [PMID 33961781].
DNAJC17 interacts with CZIB (BioGRID) [PMID 26344197]; DDA1 (BioGRID) [PMID 37689310]; DDX23 (BioGRID) [PMID 33957083]; DHX29 (BioGRID) [PMID 26344197]; DHX35 (BioGRID) [PMID 33961781]; DNAJC2 (BioGRID) [PMID 35271311]; E2F6 (BioGRID) [PMID 33957083]; EAPP (BioGRID) [PMID 33957083]; ECD (BioGRID) [PMID 33957083]; EFTUD2 (BioGRID) [PMID 28515276, 33957083, 35271311]; ELAC2 (BioGRID) [PMID 26344197]; ENG (IntAct/BioGRID) [PMID 31540324]; ERH (BioGRID) [PMID 33957083]; ESF1 (BioGRID) [PMID 33957083]; ESS2 (BioGRID) [PMID 33961781]; FAIM (BioGRID) [PMID 35831314]; FKBP8 (BioGRID) [PMID 33957083]; FNBP4 (BioGRID) [PMID 33957083]; GALC (BioGRID) [PMID 33961781]; GCFC2 (BioGRID) [PMID 33961781]; GNL2 (BioGRID) [PMID 33957083]; GOPC (BioGRID) [PMID 33957083]; GPATCH1 (BioGRID) [PMID 33961781]; H2BC10 (IntAct/BioGRID) [PMID 25281560, 34079125]; H2BC4 (IntAct/BioGRID) [PMID 25281560, 34079125].
DNAJC17 interacts with H2BC6 (IntAct/BioGRID) [PMID 25281560, 34079125]; H2BC7 (IntAct/BioGRID) [PMID 25281560, 34079125]; H2BC8 (IntAct/BioGRID) [PMID 25281560, 34079125]; H3C1 (IntAct/BioGRID) [PMID 29568061]; H3C10 (IntAct/BioGRID) [PMID 29568061]; H3C11 (IntAct/BioGRID) [PMID 29568061]; H3C12 (IntAct/BioGRID) [PMID 29568061]; H3C2 (IntAct/BioGRID) [PMID 29568061]; H3C3 (IntAct/BioGRID) [PMID 29568061]; H3C4 (IntAct/BioGRID) [PMID 29568061]; H3C6 (IntAct/BioGRID) [PMID 29568061]; H3C7 (IntAct/BioGRID) [PMID 29568061]; H3C8 (IntAct/BioGRID) [PMID 29568061]; HDGFL2 (BioGRID) [PMID 33957083]; HELLS (BioGRID) [PMID 33957083]; HNF4A (BIND) [PMID 14988562]; HNRNPC (IntAct/BioGRID) [PMID 30021884]; HNRNPCL1 (BioGRID) [PMID 33961781]; HSPA14 (BioGRID) [PMID 26344197]; HSPA5 (BioGRID) [PMID 26344197]; HSPA9 (BioGRID) [PMID 26344197]; HSPH1 (BioGRID) [PMID 26344197]; HTATSF1 (BioGRID) [PMID 33957083]; HYOU1 (BioGRID) [PMID 26344197]; ISY1 (BioGRID) [PMID 33961781, 35271311].
DNAJC17 interacts with KIN (BioGRID) [PMID 26344197]; MEOX2 (BioGRID) [PMID 32296183]; MILR1 (BioGRID) [PMID 33961781]; MTHFD1 (IntAct/BioGRID) [PMID 30021884]; MYC (BioGRID) [PMID 35013218]; MYCN (BioGRID) [PMID 35013218]; MYG1 (BioGRID) [PMID 26344197]; NCBP3 (BioGRID) [PMID 33957083]; NCDN (BioGRID) [PMID 33957083]; NOC4L (BioGRID) [PMID 33957083]; NOL8 (BioGRID) [PMID 33957083]; NOLC1 (BioGRID) [PMID 33957083]; NSRP1 (BioGRID) [PMID 33957083]; NVL (BioGRID) [PMID 33957083]; PAXBP1 (BioGRID) [PMID 33957083]; PCF11 (BioGRID) [PMID 33957083]; PCGF6 (BioGRID) [PMID 33957083]; PLA2G4A (BioGRID) [PMID 35271311]; PLRG1 (BioGRID) [PMID 33957083]; PML (BioGRID) [PMID 34795231]; POGLUT1 (BioGRID) [PMID 35831314]; PPIE (BioGRID) [PMID 33961781]; PPM1G (BioGRID) [PMID 33957083]; PRKN (BioGRID) [PMID 35256949]; PRPF19 (BioGRID) [PMID 33957083, 35271311].
DNAJC17 interacts with PRPF6 (BioGRID) [PMID 33957083]; PRPF8 (BioGRID) [PMID 28515276, 33957083]; PTH1R (IntAct/BioGRID) [PMID 26186194, 28514442]; RALB (BioGRID) [PMID 35831314]; RBM22 (BioGRID) [PMID 33961781]; RCHY1 (BioGRID) [PMID 33961781]; RPL34 (BioGRID) [PMID 33957083]; RPL35A (BioGRID) [PMID 33957083]; RRP12 (BioGRID) [PMID 33957083]; SAP18 (BioGRID) [PMID 33957083]; SART3 (BioGRID) [PMID 33957083]; SIRT1 (BioGRID) [PMID 33957083]; SMU1 (BioGRID) [PMID 33957083]; SNRNP200 (BioGRID) [PMID 33957083, 35271311]; SNRNP40 (BioGRID) [PMID 33957083, 37689310]; SNRPC (BioGRID) [PMID 35271311]; SNW1 (BioGRID) [PMID 33961781]; SRP14 (BioGRID) [PMID 33957083]; SRRM2 (BioGRID) [PMID 33957083]; STUB1 (BioGRID) [PMID 35271311]; SUPV3L1 (BioGRID) [PMID 35831314]; SURF4 (BioGRID) [PMID 33957083]; SYF2 (BioGRID) [PMID 33961781]; TBL3 (BioGRID) [PMID 33957083]; TCOF1 (BioGRID) [PMID 33957083].
DNAJC17 interacts with TFIP11 (BioGRID) [PMID 33957083, 33961781]; THOC5 (BioGRID) [PMID 33957083]; TRIM67 (BioGRID) [PMID 36215168]; TRMT6 (BioGRID) [PMID 26344197]; UBTF (BioGRID) [PMID 33957083]; USP11 (BioGRID) [PMID 33957083]; USP48 (BioGRID) [PMID 33957083]; WDR3 (BioGRID) [PMID 33957083]; WDR36 (BioGRID) [PMID 33957083]; WDR83 (BioGRID) [PMID 33961781]; XAB2 (BioGRID) [PMID 33961781, 35271311]; ZFC3H1 (BioGRID) [PMID 33957083]; ZNF644 (BioGRID) [PMID 33957083]; ZNHIT2 (BioGRID) [PMID 33957083]; ZRANB1 (BioGRID) [PMID 35944360].